developmental and epileptic encephalopathy 100
Danio rerio, Alliance of Genome Resources disease annotations

A developmental and epileptic encephalopathy characterized by onset of variable types of seizures in the first months or years of life preceded by global developmental delay that has material basis in heterozygous mutation in the FBXO28 gene on chromosome 1q42.

Identifier: DOID:0070386
Synonyms: DEE100; early infantile epileptic encephalopathy 100; FBXO28-RELATED CONDITION
Parent terms: is a autosomal dominant disease; is a developmental and epileptic encephalopathy
Evidence codes: IEA electronic annotation

Associated genes (1):
- fbxo28 (F-box protein 28): implicated via orthology, IEA based on FBXO28 (Hsa)
